Organism: Homo sapiens
Source: DSigDB
Evidence: ChEMBL activity

Targets (8):
- DRD1 (dopamine receptor D1): Potency 2511.9 nM
- FEN1 (flap structure-specific endonuclease 1): Potency 10621.3 nM
- HIF1A (hypoxia inducible factor 1 subunit alpha): Potency 1584.9 nM
- HSD17B10 (hydroxysteroid 17-beta dehydrogenase 10): Potency 794.3 nM
- KDM4E (lysine demethylase 4E): Potency 7079.5 nM
- MAPT (microtubule associated protein tau): Potency 7943.3 nM; Potency 12589.3 nM
- MTOR (mechanistic target of rapamycin kinase): Potency 26121.6 nM
- RECQL (RecQ like helicase): Potency 17782.8 nM

Compound: epinephrine
